# ZMAT3

Organism: Homo sapiens
Source: miEAA, miRTarBase mature

microRNAs (144):
hsa-miR-106a-5p, hsa-miR-106b-5p, hsa-miR-1178-3p, hsa-miR-1200, hsa-miR-1224-5p, hsa-miR-122b-5p, hsa-miR-1234-3p, hsa-miR-1245b-3p, hsa-miR-1277-5p, hsa-miR-130a-3p, hsa-miR-130b-3p, hsa-miR-1323, hsa-miR-141-3p, hsa-miR-1468-3p, hsa-miR-150-5p, hsa-miR-15a-5p, hsa-miR-15b-5p, hsa-miR-16-5p, hsa-miR-17-5p, hsa-miR-186-3p, hsa-miR-18b-3p, hsa-miR-190a-3p, hsa-miR-192-5p, hsa-miR-193a-3p, hsa-miR-193b-3p,
hsa-miR-195-5p, hsa-miR-19a-3p, hsa-miR-19b-3p, hsa-miR-200a-3p, hsa-miR-200b-3p, hsa-miR-200c-3p, hsa-miR-20a-5p, hsa-miR-20b-5p, hsa-miR-2115-3p, hsa-miR-215-5p, hsa-miR-219a-2-3p, hsa-miR-2355-3p, hsa-miR-301a-3p, hsa-miR-301b-3p, hsa-miR-302a-3p, hsa-miR-302b-3p, hsa-miR-302c-3p, hsa-miR-302d-3p, hsa-miR-302e, hsa-miR-302f, hsa-miR-3148, hsa-miR-3190-5p, hsa-miR-33a-3p, hsa-miR-361-5p, hsa-miR-3613-3p,
hsa-miR-3620-3p, hsa-miR-3646, hsa-miR-3662, hsa-miR-3666, hsa-miR-369-3p, hsa-miR-371b-5p, hsa-miR-372-3p, hsa-miR-373-3p, hsa-miR-373-5p, hsa-miR-374a-3p, hsa-miR-374b-3p, hsa-miR-378a-5p, hsa-miR-3909, hsa-miR-3915, hsa-miR-3926, hsa-miR-3928-3p, hsa-miR-409-3p, hsa-miR-424-5p, hsa-miR-4282, hsa-miR-4289, hsa-miR-429, hsa-miR-4295, hsa-miR-4469, hsa-miR-4473, hsa-miR-4485-5p,
hsa-miR-451b, hsa-miR-4524a-5p, hsa-miR-4524b-5p, hsa-miR-454-3p, hsa-miR-4665-3p, hsa-miR-4671-3p, hsa-miR-4689, hsa-miR-4698, hsa-miR-4720-3p, hsa-miR-4731-5p, hsa-miR-4766-5p, hsa-miR-4804-3p, hsa-miR-488-3p, hsa-miR-497-5p, hsa-miR-5009-3p, hsa-miR-5011-5p, hsa-miR-503-5p, hsa-miR-5089-5p, hsa-miR-512-3p, hsa-miR-518a-5p, hsa-miR-519d-3p, hsa-miR-520a-3p, hsa-miR-520b-3p, hsa-miR-520c-3p, hsa-miR-520d-3p,
hsa-miR-520e-3p, hsa-miR-520g-3p, hsa-miR-520h, hsa-miR-526b-3p, hsa-miR-526b-5p, hsa-miR-527, hsa-miR-539-5p, hsa-miR-545-3p, hsa-miR-548o-3p, hsa-miR-548p, hsa-miR-548s, hsa-miR-5589-5p, hsa-miR-5681a, hsa-miR-5692a, hsa-miR-578, hsa-miR-580-3p, hsa-miR-591, hsa-miR-6124, hsa-miR-616-5p, hsa-miR-619-5p, hsa-miR-626, hsa-miR-646, hsa-miR-6504-3p, hsa-miR-6506-5p, hsa-miR-6513-3p,
hsa-miR-654-3p, hsa-miR-6730-5p, hsa-miR-6749-3p, hsa-miR-676-3p, hsa-miR-6778-3p, hsa-miR-6784-3p, hsa-miR-6838-5p, hsa-miR-6852-3p, hsa-miR-6858-5p, hsa-miR-6862-3p, hsa-miR-6865-3p, hsa-miR-7107-5p, hsa-miR-7151-3p, hsa-miR-7158-5p, hsa-miR-7705, hsa-miR-8084, hsa-miR-892b, hsa-miR-93-5p, hsa-miR-944
